Organism: Drosophila melanogaster
Source: Alliance of Genome Resources curated wild-type expression

Genes expressed here (2):
- robo1 (roundabout 1): (embryonic stage 16, immunohistochemistry) PMID:22334475
- robo2 (roundabout 2): (embryonic stage 16, immunohistochemistry) PMID:22334475

Further genes annotated to more specific terms (3):
- N (Notch)
- sli (slit)
- crb (crumbs)

Structure: embryonic/larval hindgut epithelium
Region of the embryonic/larval gut epithelium of ectodermal origin. Lines the embryonic/larval hindgut.
Identifier: FBbt:00047169
Parent terms: is a hindgut epithelium; part of embryonic/larval hindgut
Child terms with annotated genes: hindgut boundary cell (3)
